Organism: Mus musculus
Source: MSigDB 2026.2.Mm, GO molecular function

Members (35):
- Ankib1 (ankyrin repeat and IBR domain containing 1)
- Arih1 (ariadne RBR E3 ubiquitin protein ligase 1)
- Arih2 (ariadne RBR E3 ubiquitin protein ligase 2)
- Aup1 (ancient ubiquitous protein 1)
- Foxl2 (forkhead box L2)
- Grik2 (glutamate receptor, ionotropic, kainate 2 (beta 2))
- Marchf6 (membrane associated ring-CH-type finger 6)
- Marchf7 (membrane associated ring-CH-type finger 7)
- Park7 (Parkinson disease (autosomal recessive, early onset) 7)
- Ppara (peroxisome proliferator activated receptor alpha)
- Prkn (parkin RBR E3 ubiquitin protein ligase)
- Rasd2 (RASD family, member 2)
- Rnf125 (ring finger protein 125)
- Rnf14 (ring finger protein 14)
- Rnf144a (ring finger protein 144A)
- Rnf144b (ring finger protein 144B)
- Rnf180 (ring finger protein 180)
- Rnf185 (ring finger protein 185)
- Rnf19a (ring finger protein 19A)
- Rnf19b (ring finger protein 19B)
- Rnf217 (ring finger protein 217)
- Rnf4 (ring finger protein 4)
- Rnf40 (ring finger protein 40)
- Rps3 (ribosomal protein S3)
- Siah1a (siah E3 ubiquitin protein ligase 1A)
- Siah1b (siah E3 ubiquitin protein ligase 1B)
- Siah2 (siah E3 ubiquitin protein ligase 2)
- Tcerg1 (transcription elongation regulator 1 (CA150))
- Tollip (toll interacting protein)
- Traf6 (TNF receptor-associated factor 6)
- Trim72 (tripartite motif-containing 72)
- Uba2 (ubiquitin-like modifier activating enzyme 2)
- Ube2v1 (ubiquitin-conjugating enzyme E2 variant 1)
- Ube3d (ubiquitin protein ligase E3D)
- Zmym2 (zinc finger, MYM-type 2)

Gene list: GOMF_UBIQUITIN_LIKE_PROTEIN_CONJUGATING_ENZYME_BINDING
ubiquitin-like protein conjugating enzyme binding
Exact source: GO:0044390
